Organism: Mus musculus
Source: miEAA, GO Annotations indirect mature

microRNAs (1):
- mmu-miR-7b-5p

microRNA set: response to thyroxine (GO:0097068)
